methylated-DNA-[protein]-cysteine S-methyltransferase activity
Bos taurus, Gene Ontology annotations

Catalysis of the reaction: DNA (containing 6-O-methylguanine) + (protein)-L-cysteine = DNA (without 6-O-methylguanine) + protein S-methyl-L-cysteine.

Identifier: GO:0003908
Synonyms: DNA-6-O-methylguanine:[protein]-L-cysteine S-methyltransferase activity; MGMT
Parent terms: is a S-methyltransferase activity; is a protein methyltransferase activity
Aspect: molecular function
Evidence codes: IEA electronic annotation

Genes annotated directly (1):
- MGMT (O-6-methylguanine-DNA methyltransferase): enables, IEA
